Organism: Homo sapiens
Source: KEA3, Cheng.PPI library
Content: binding partners compiled by Cheng and colleagues

Interacting proteins (26):
- AKT1 (AKT serine/threonine kinase 1)
- BCL10 (BCL10 immune signaling adaptor)
- BTK (Bruton tyrosine kinase)
- CARD11 (caspase recruitment domain family member 11)
- CASP3 (caspase 3)
- CHUK (component of inhibitor of nuclear factor kappa B kinase complex)
- CISH (cytokine inducible SH2 containing protein)
- FYN (FYN proto-oncogene, Src family tyrosine kinase)
- GLRX3 (glutaredoxin 3)
- GRM5 (glutamate metabotropic receptor 5)
- HABP4 (hyaluronan binding protein 4)
- IKBKB (inhibitor of nuclear factor kappa B kinase subunit beta)
- IKBKG (inhibitor of nuclear factor kappa B kinase regulatory subunit gamma)
- IRS1 (insulin receptor substrate 1)
- LCK (LCK proto-oncogene, Src family tyrosine kinase)
- LYN (LYN proto-oncogene, Src family tyrosine kinase)
- MALT1 (MALT1 paracaspase)
- MAP4K3 (mitogen-activated protein kinase kinase kinase kinase 3)
- MARK3 (microtubule affinity regulating kinase 3)
- MSN (moesin)
- PRKCZ (protein kinase C zeta)
- RASGRP3 (RAS guanyl releasing protein 3)
- STK39 (serine/threonine kinase 39)
- VAV1 (vav guanine nucleotide exchange factor 1)
- WIPF1 (WAS/WASL interacting protein family member 1)
- YWHAG (tyrosine 3-monooxygenase/tryptophan 5-monooxygenase activation protein gamma)

Kinase: PRKCQ (protein kinase C theta)
